GO term: transcription elongation by RNA polymerase II
Species: Danio rerio
Database: Gene Ontology annotations
Description: The extension of an RNA molecule after transcription pausing and promoter clearance at an RNA polymerase II promoter by the addition of ribonucleotides catalyzed by RNA polymerase II.
Identifier: GO:0006368
Synonyms: RNA elongation from Pol II promoter; transcription elongation by RNA polymerase II promoter; transcription elongation from RNA polymerase II promoter
Parent terms: is a DNA-templated transcription elongation; part of transcription by RNA polymerase II
Child terms with annotated genes: maintenance of transcriptional fidelity during transcription elongation by RNA polymerase II (1); transcription elongation-coupled chromatin remodeling (4)
Aspect: biological process
Evidence codes: IBA biological aspect of ancestor; IEA electronic annotation; IMP mutant phenotype; ISS sequence or structural similarity

Genes annotated directly (6):
- supt6h (SPT6 homolog, histone chaperone and transcription elongation factor): involved in, ISS; IBA
- paf1 (PAF1 homolog, Paf1/RNA polymerase II complex component): involved in, IEA; ISS
- leo1 (LEO1 component of Paf1/RNA polymerase II complex): involved in, IEA; ISS; IBA
- skic8 (SKI8 subunit of superkiller complex): involved in, ISS
- supt5h (SPT5 homolog, DSIF elongation factor subunit): acts upstream of or within, IMP PMID:18978947 | involved in, IBA; IEA
- tcea2 (transcription elongation factor A (SII), 2): involved in, IEA; IBA

Genes annotated directly: involved in, IEA (7):
- cdc73 (cell division cycle 73, Paf1/RNA polymerase II complex component, homolog (S. cerevisiae))
- ell2 (elongation factor for RNA polymerase II 2)
- eloal (elongin A, like)
- elob (elongin B)
- eny2 (ENY2 transcription and export complex 2 subunit)
- gtf2f2a (general transcription factor IIF subnit 2a)
- polr2m (RNA polymerase II subunit M)

Genes annotated directly: involved in, IBA (5):
- cdk9 (cyclin dependent kinase 9)
- pcid2 (PCI domain containing 2)
- supt4h1 (SPT4 homolog, DSIF elongation factor subunit)
- tcea3 (transcription elongation factor A (SII), 3)
- tceanc2 (transcription elongation factor A (SII) N-terminal and central domain containing 2)

Further genes annotated to more specific terms (3):
glyr1 polr2i sart3
